Gene set: CDK14
Species: Homo sapiens
Database: Enrichr library KEA 2015
Set type: substrates of a kinase
Resource: http://amp.pharm.mssm.edu/Enrichr

Genes (43):
ABL1, AMPH, CABLES1, CALD1, CCND3, CCNY, CDK16, CDKN1A, CSNK2A1, CSNK2B, DAB1, DNM1, ESR1, FZR1, GRIN2A, KIF11, LBR, LMNA, LMNB1, MAP2K1, MAPT, MYOD1, NES, PAK1, PPP1CA,
PPP1R1B, PPP1R2, PSEN1, PTPN1, RAB4A, RB1, RBL2, RRM2, SRC, STMN1, STXBP1, SYN1, TH, TP53, VIM, YWHAB, YWHAE, YWHAQ
